Organism: Rattus norvegicus
Source: Rat Genome Database disease ontology annotations
Evidence codes: IAGP association of genotype and phenotype; IMP mutant phenotype; ISO sequence orthology; ISS sequence or structural similarity

Genes annotated directly (23):
- F8: IAGP PMID:20626616; IMP PMID:24931420; ISO from OMIM; 5 more | treatment, IMP PMID:31899798; ISO PMID:10468616
- RT1-Ba (RT1 class II, locus Ba): ISO PMID:9157572
- C5 (complement C5): ISO PMID:6912882
- F2 (coagulation factor II, thrombin): treatment, ISO PMID:26635073
- F9 (coagulation factor IX): ISO from ClinVar PMID:10094553; ISO from CTD PMID:16051741
- Vwf (von Willebrand factor): treatment, ISO PMID:25955153
- Mthfr (methylenetetrahydrofolate reductase): severity, ISO PMID:22411997
- Tfpi (tissue factor pathway inhibitor): ISO PMID:22355108; ISO PMID:24263002 | treatment, ISO PMID:24687919
- Cd40lg (CD40 ligand): treatment, ISO PMID:11776297
- Acvrl1 (activin A receptor like type 1): ISO from ClinVar PMID:16470589
- Cfb (complement factor B): ISO PMID:6912882
- Ifng (interferon gamma): treatment, ISO PMID:25930091
- Il10 (interleukin 10): treatment, ISO PMID:20082647
- Fcgr2a (Fc gamma receptor 2A): susceptibility, ISO PMID:24916518
- Pwwp3b (PWWP domain containing 3B): ISO from ClinVar PMID:31690835
- F8m1Ycb: IAGP PMID:20626616
- Tgfb1 (transforming growth factor, beta 1): treatment, ISO PMID:25930091
- C3 (complement C3): ISO PMID:6912882
- Hmox1 (heme oxygenase 1): treatment, ISO PMID:23716558
- F8<em1Mcwi>: treatment, IMP PMID:31899798
- F8em1Sage: IMP PMID:24931420 | treatment, IMP PMID:31899798
- Plat (plasminogen activator, tissue type): treatment, ISO PMID:1419807
- Cfp (complement factor properdin): ISO PMID:6912882

Shown not to apply (1):
- Mthfr : no association, ISO PMID:22411997

Further genes annotated to more specific terms (2):
- Mcfd2
- Lman1 (lectin, mannose-binding, 1)

Disease: factor VIII deficiency
A hemophilia that has material basis in Factor VIII deficiency, which results in the formation of fibrin deficient clots which makes coagulation much more prolonged.
Identifier: DOID:12134
Synonyms: classic hemophilia; classic hemophilia A; classic hemophilias; congenital factor 8 deficiency; congenital factor VIII deficiency; congenital factor VIII disorder
Parent terms: is a hemophilia; is a X-linked recessive disease; is a hemorrhagic disease; is a Inherited Blood Coagulation Disease; is a Coagulation Protein Disorders
Child terms with annotated genes: autosomal hemophilia A (5); Familial Multiple Coagulation Factor Deficiency I (2); Factor VIII Deficiency, Acquired (1); Factor V and Factor VIII, Combined Deficiency of, 2 (1)
